GO term: positive regulation of transcription by RNA polymerase II
Species: Arabidopsis thaliana
Database: Gene Ontology annotations
Description: Any process that activates or increases the frequency, rate or extent of transcription from an RNA polymerase II promoter.
Identifier: GO:0045944
Synonyms: activation of transcription from RNA polymerase II promoter; positive regulation of transcription from Pol II promoter; positive regulation of transcription from RNA polymerase II promoter; stimulation of transcription from RNA polymerase II promoter; up regulation of transcription from RNA polymerase II promoter; up-regulation of transcription from RNA polymerase II promoter
Parent terms: is a regulation of transcription by RNA polymerase II; is a positive regulation of DNA-templated transcription
Regulates: positively regulates transcription by RNA polymerase II
Child terms with annotated genes: positive regulation of transcription elongation by RNA polymerase II (20); positive regulation of transcription initiation by RNA polymerase II (10)
Aspect: biological process
Evidence codes: IBA biological aspect of ancestor; IDA direct assay; IEA electronic annotation; IMP mutant phenotype

Genes annotated directly (5):
- AT2G28230 (TATA-binding related factor (TRF) of subunit 20 of Mediator complex): acts upstream of or within, IMP PMID:21252857
- GAI (GRAS family transcription factor family protein): involved in, IDA PMID:25035403
- RSL4 (root hair defective 6-like 4): involved in, IDA PMID:41721580
- RVE8 (Homeodomain-like superfamily protein): acts upstream of or within, IMP PMID:23638299
- TCP2 (TEOSINTE BRANCHED 1, cycloidea and PCF transcription factor 2): involved in, IDA PMID:26596765

Genes annotated directly: involved in, IEA (117):
- PHE1 (MADS-box transcription factor family protein)
- GOA (GORDITA)
- AGL76 (AGAMOUS-like 76)
- AT5G26865 (AGAMOUS-like MADS-box protein)
- AT4G11930 (uncharacterized protein)
- FHY3 (far-red elongated hypocotyls 3)
- AG (K-box region and MADS-box transcription factor family protein)
- AT5G49420 (MADS-box transcription factor family protein)
- AGL96 (AGAMOUS-like 96)
- SVP (K-box region and MADS-box transcription factor family protein)
- AGL79 (AGAMOUS-like 79)
- AGL90 (AGAMOUS-like 90)
- HYH (HY5-homolog)
- TT16 (K-box region and MADS-box transcription factor family protein)
- AT1G17310 (MADS-box transcription factor family protein)
- AGL28 (AGAMOUS-like 28)
- AGL97 (AGAMOUS-like 97)
- AGL18 (AGAMOUS-like 18)
- AGL51 (AGAMOUS-like 51)
- NF-YB8 (nuclear factor Y, subunit B8)
- AGL39 (AGAMOUS-like 39)
- SUVH1 (SU(VAR)3-9 homolog 1)
- STK (K-box region and MADS-box transcription factor family protein)
- AT1G48150 (MADS-box transcription factor family protein)
- NF-YB5 (nuclear factor Y, subunit B5)
- NF-YB6 (nuclear factor Y, subunit B6)
- NF-YB2 (nuclear factor Y, subunit B2)
- NF-YB3 (nuclear factor Y, subunit B3)
- AGL71 (AGAMOUS-like 71)
- AGL24 (AGAMOUS-like 24)
- SEP4 (K-box region and MADS-box transcription factor family protein)
- AGL13 (AGAMOUS-like 13)
- SHP2 (K-box region and MADS-box transcription factor family protein)
- AGL54 (AGAMOUS-like 54)
- AGL50 (AGAMOUS-like 50)
- AT4G11940 (uncharacterized protein)
- AT3G05860 (MADS-box transcription factor family protein)
- SHP1 (K-box region and MADS-box transcription factor family protein)
- AGL104 (AGAMOUS-like 104)
- AGL20 (AGAMOUS-like 20)
- AT1G72350 (MADS-box transcription factor family protein)
- AT5G27944 (MADS-box transcription factor family protein)
- AGL98 (AGAMOUS-like 98)
- AGL31 (AGAMOUS-like 31)
- SEP2
- AGL81 (AGAMOUS-like 81)
- AGL34 (AGAMOUS-like-34)
- AGL38 (AGAMOUS-like 38)
- NF-YB7 (nuclear factor Y, subunit B7)
- AGL56 (AGAMOUS-like-56)
- AGL43 (AGAMOUS-like 43)
- NF-YB10 (nuclear factor Y, subunit B10)
- AT4G36590 (MADS-box transcription factor family protein)
- AGL16 (AGAMOUS-like 16)
- AGL49 (AGAMOUS-like 49)
- FLC (K-box region and MADS-box transcription factor family protein)
- AGL82 (AGAMOUS-like 82)
- AGL36 (AGAMOUS-like 36)
- AGL75 (AGAMOUS-like 75)
- NF-YB1 (nuclear factor Y, subunit B1)
- AGL93 (AGAMOUS-like 93)
- AP3 (K-box region and MADS-box transcription factor family protein)
- AGL86 (AGAMOUS-like 86)
- AGL80 (AGAMOUS-like 80)
- AGL64 (AGAMOUS-like 64)
- AGL66 (AGAMOUS-like 66)
- AGL102 (AGAMOUS-like 102)
- SEP3 (K-box region and MADS-box transcription factor family protein)
- AGL62 (AGAMOUS-like 62)
- AT5G55690 (MADS-box transcription factor family protein)
- MAF4 (K-box region and MADS-box transcription factor family protein)
- PI (K-box region and MADS-box transcription factor family protein)
- AGL30 (AGAMOUS-like 30)
- MNP (GATA type zinc finger transcription factor family protein)
- AGL14 (AGAMOUS-like 14)
- AGL61 (AGAMOUS-like 61)
- AGL46 (AGAMOUS-like 46)
- AT5G27810 (MADS-box transcription factor family protein)
- AGL55 (AGAMOUS-like 55)
- AGL92 (AGAMOUS-like 92)
- AT2G01710 (Chaperone DnaJ-domain superfamily protein)
- AGL65 (AGAMOUS-like 65)
- AGL58 (AGAMOUS-like 58)
- CAL (K-box region and MADS-box transcription factor family protein)
- AT1G62970 (Chaperone DnaJ-domain superfamily protein)
- AGL44 (AGAMOUS-like 44)
- AGL89 (AGAMOUS-like 89)
- AT5G09540 (Chaperone DnaJ-domain superfamily protein)
- AGL8 (AGAMOUS-like 8)
- AGL77 (AGAMOUS-like 77)
- AGL48 (AGAMOUS-like 48)
- AGL33 (AGAMOUS-like 33)
- AGL83 (AGAMOUS-like 83)
- AGL42 (AGAMOUS-like 42)
- AGL59 (AGAMOUS-like 59)
- AGL94 (AGAMOUS-like 94)
- AGL19 (AGAMOUS-like 19)
- AP1 (K-box region and MADS-box transcription factor family protein)
- EIP9 (Chaperone DnaJ-domain superfamily protein)
- AGL53 (AGAMOUS-like 53)
- PC-MYB1 (Homeodomain-like protein)
- AGL103 (AGAMOUS-like 103)
- AGL99 (AGAMOUS-like 99)
- LEC1 (Histone superfamily protein)
- AT5G38620 (MADS-box transcription factor family protein)
- AGL87 (AGAMOUS-like 87)
- AT4G38065 (basic helix loop helix (bHLH) DNA-binding superfamily protein)
- NF-YB4 (nuclear factor Y, subunit B4)
- HY5 (Basic-leucine zipper (bZIP) transcription factor family protein)
- AGL6 (AGAMOUS-like 6)
- AGL17 (AGAMOUS-like 17)
- SEP1
- MYB3R-4 (myb domain protein 3r-4)
- AGL12 (AGAMOUS-like 12)
- AGL72 (K-box region and MADS-box transcription factor family protein)
- AGL21 (AGAMOUS-like 21)
- AGL15 (AGAMOUS-like 15)

Genes annotated directly: involved in, IBA (37):
- AT1G60700 (SMAD/FHA domain-containing protein)
- AT1G75530 (Forkhead-associated (FHA) domain-containing protein)
- AT2G27980 (Acyl-CoA N-acyltransferase with RING/FYVE/PHD-type zinc finger domain-containing protein)
- AT2G37520 (Acyl-CoA N-acyltransferase with RING/FYVE/PHD-type zinc finger domain-containing protein)
- AT3G53680 (Acyl-CoA N-acyltransferase with RING/FYVE/PHD-type zinc finger domain-containing protein)
- AT5G13660 (N-lysine methyltransferase)
- AT5G19480 (mediator of RNA polymerase II transcription subunit)
- AT5G45190 (Cyclin family protein)
- AT5G48630 (Cyclin family protein)
- AT5G48640 (Cyclin family protein)
- AT5G59830 (DNA-binding protein)
- ATCHR12 (SNF2/Brahma-type chromatin-remodeling protein CHR12)
- BRM (transcription regulatory protein SNF2)
- CHR1 (chromatin remodeling 1)
- CHR11 (chromatin-remodeling protein 11)
- CHR17 (chromatin remodeling factor17)
- CHR23 (homeotic protein regulator)
- CYCT1;1 (cyclin T1;1)
- CYCT1;2 (Cyclin family protein)
- CYCT1;3 (cyclin T 1;3)
- CYCT1;4 (Cyclin family protein)
- emb1967 (Forkhead-associated (FHA) domain-containing protein)
- ETL1 (SNF2 domain-containing protein / helicase domain-containing protein)
- GCT (RNA polymerase II transcription mediator)
- HAC1 (histone acetyltransferase of the CBP family 1)
- HAC12 (histone acetyltransferase of the CBP family 12)
- HAC2 (histone acetyltransferase of the CBP family 2)
- HAC4 (histone acetyltransferase of the CBP family 4)
- HAC5 (histone acetyltransferase of the CBP family 5)
- HAG1 (histone acetyltransferase of the GNAT family 1)
- MED19A (mediator of RNA polymerase II transcription subunit 19a-like protein)
- PFT1 (phytochrome and flowering time regulatory protein (PFT1))
- SEU (SEUSS transcriptional co-regulator)
- SLK1 (SEUSS-like 1)
- SLK2 (SEUSS-like 2)
- SLK3 (SEUSS-like 3)
- SYD (P-loop containing nucleoside triphosphate hydrolases superfamily protein)

Further genes annotated to more specific terms (30):
ORG1, AT5G03220, AT5G09240, AT1G45000, AT1G57700, AT3G01085, AT4G22940, AT5G03500, AT1G03740, CDKC;1, AT5G42060, AT4G10010, RAP74, AT1G09600, AT1G53050, AT1G71530, RPT4A, CDKC2, IBS1, AT1G74330, PHP, cdc2cAt, AT2G22370, AT1G54610, KELP,
AT3G05050, AT5G44290, AT1G33770, KIWI, AT1G64490
